# CTCFL (CCCTC-binding factor like) (part 1 of 4)

Organism: Homo sapiens
Source: TFLink, small- and large-scale evidence

Targets (13493):
GPRASP3, NOMO1, AQP3, BRWD1, AHCY, PSMG4, RECQL4, KCTD11, GLB1L3, SOWAHC, CRELD1, ARHGAP42, PLEKHF1, GLB1L, CCDC9B, PRSS41, PYGO2, PEX26, GALNT15, PDLIM4, DMRT3, CCDC163, SIL1, PALS2, APBB1,
TXNDC15, STK4, KCNK5, PTP4A1, MAP3K3, SLC17A7, SMIM15, BCL11A, SEC62, NEMF, SORCS3, NAB1, FOXD3, ANAPC16, HSD11B2, UBB, ESCO1, CCSAP, TTC24, PPY, UCP2, KIF12, ZNF440, STEAP2, ZFTA,
STARD8, GRIFIN, SMARCE1, TCF24, TTC6, REXO4, PGAM5, MTMR1, EN2, PTPRD, CENPP, IMMT, PPM1A, LNX2, B3GALNT2, HOMER3, HIBADH, PBX4, GDF7, NBL1, C6orf141, CENPT, SMYD5, PTPRT, MOCOS,
PCDHB4, HAGH, PCNX4, NDUFAF6, TRIM71, TLCD4-RWDD3, RNASEL, DNAI4, LRRC57, SHISA7, UCHL3, NUP98, PODNL1, NUDT14, MTCL2, BTF3L4, SPON2, GSPT1, ZCCHC18, TPGS2, UBTF, CHPF, CXCR4, NACA, FHOD1,
LSM12, ILF3, WIF1, HSF1, ZSCAN9, LRRC49, DLAT, BTF3, DDX5, PSG4, MATN4, MXD4, CCDC34, CDK9, TMED7, NSD2, NAP1L4, CAPN12, PTPA, ECHDC3, RPS16, LOC645967, RLF, GLRX3, CTHRC1,
NOVA2, NIPAL1, ACTA1, HACD3, DPP7, PSMD14, ARL6IP1, BCL7C, LRRC38, FAM50A, LDLRAP1, NKIRAS2, ANKLE2, ATP13A3, TUT4, PLS1, OR51B5, TMEM135, RNGTT, DDX55, LIN9, TMEM80, TRAV6, FMNL1, ANG,
STYX, CHST9, RCBTB2, IL15, PIGF, CIAO2B, ATP13A1, CDC42BPB, RPLP1, PDE4C, SNRPC, RAB10, SRRM5, ABHD14A-ACY1, PLCB1, TBC1D9, PXN, HEATR1, SIMC1, SYNE4, CCDC102A, ZNF675, ARL3, CNEP1R1, HAAO,
KLHL36, IRAK3, IMP4, DTX3, MATCAP2, A1BG, VPS37A, IGLV6-57, ADAM30, GLIS1, C1QTNF8, CCDC194, PCMTD1, CARD10, CDC37L1, ARL5B, GMDS, CDH18, MOK, MACC1, PI4K2B, DNAH10, SLC16A13, FASTK, MGLL,
ALMS1, C21orf58, ATP6V0A4, ATP5ME, EARS2, MRPS12, ERC1, ITM2B, ZNF446, OXCT1, ZSCAN21, ATP6V1E2, TUBB4B, RSPH14, HDDC3, IRX4, DYDC2, FBXO2, SH2D5, TMEM263, TCF19, RAC3, MBD3L1, SRPK3, EMC7,
DUOX1, C8orf76, CA7, FAM229B, TMEM151B, PBXIP1, SERPINI1, ATPAF2, H4C1, DRC1, LSM11, OMP, PJVK, ZCCHC8, ARG2, ZNF362, CFAP144, CERS6, BACE2, CRLS1, GPR83, TEX15, NQO2, BMP7, PHF11,
ELL3, RARS1, CEACAM5, PIK3C2B, CYTH1, TMEM94, LFNG, CASKIN2, PAH, LLGL1, PEX5L, PNP, UBL3, PHLDA3, TOPBP1, NDUFB10, OTOG, EIF5A, IFT80, ITGAE, TAFA4, CD8A, SEMA3B, POC1B, ANAPC7,
FLRT3, SHPK, NTPCR, B4GALT6, C9orf43, OTUB1, LMCD1, PGBD2, RPL3, POU2F3, LASP1NB, SF3A2, ARHGEF33, EIF2A, ZNF843, COA6, CBX6, BCO2, RBM6, TRPM4, DNAJC27, LMX1A, TMEM198, LIPG, NDRG2,
PTPN12, BBX, PARP1, ZNF66, IDH2, DDX54, ZRANB3, PPP1R12A, SDC2, TST, RAP1GAP, DERL3, KCTD16, TUBB6, NKPD1, SMIM30, LEMD2, OSGIN2, ADHFE1, NET1, SYPL2, DKFZp434P228, FRK, BCDIN3D, CADPS2,
FLOT1, NDUFS2, MAOB, PCNX1, ANKRD20A4P, APLP2, FUZ, GPR155, SUPT6H, ANKRD39, BHLHE41, TMUB1, PPP1CB, ZFAT, SAV1, RPL18A, CAMTA2, IDUA, HPCAL1, TXNRD2, CDON, VAV2, SNRPD2, CORO1C, HSPD1,
ZNF708, TMEM213, NAA10, CARD19, NOP53, EPN1, FAM47E, BLTP3A, SHANK3, NOM1, MED14, RBM27, PNPLA5, BEND7, SYNGAP1, POU3F2, PHF2, CNBD2, RPP30, FGFR2, CLEC1A, TLDC2, CFAP96, LRRC63, NUMBL,
KBTBD3, C1orf56, OLIG2, SOS1, RPS6KA5, C17orf75, SNX10, NALF2, PRSS56, MTNR1A, S100A3, ZNF273, RNF169, KIF13A, SYNGR4, UBL7, IAH1, KPNA2, NAP1L1, SSTR4, EPHX2, FOXK1, NSD1, GRAMD1C, ACTMAP,
PEX7, BRINP3, PTCHD1, ITGA4, KIF23, SUN2, GAN, C1orf159, DDHD2, VSTM2A, SMARCA4, NPAS3, USP54, RAB4A, LRP6, MYO9A, TMEM223, SPRY1, HECW1, ANKRD62, SLC45A4, KLF7, SLC15A4, ATP6V0B, HMGXB4,
SLC23A1, AMDHD2, FRMD8, PLXNB3, IPO5, PRIM2, ADGRA2, FBXL3, CST6, ZNF649, REXO5, BLCAP, PPEF1, GPALPP1, TRAPPC11, ELAVL1, ZNF347, NXF1, RPUSD3, ATP6V1A, SLC27A4, SEZ6L, SERPINE2, ACACB, ACOX3,
STMP1, NOL4, TTBK1, OSGEP, PRTG, PLEKHA3, EFNA1, SLC27A3, SPATS1, RND2, CDADC1, RADIL, SELENOH, STUM, SULT2B1, TYW1, NPHP3, SLC39A3, GNMT, DHX9, SLC31A2, SCRT2, MED10, GPC5, ABCE1,
PRDX6, BICC1, SMIM24, PLPP2, LMBR1L, DIMT1, CFAP74, GMPPB, CC2D2A, MREG, GINS4, EPHA1, LIG1, PPFIA3, ATAD2, CEP112, PLEKHG6, SPATS2, AEBP2, PIK3IP1, DNAJC13, PCNA, FKBP6, DAZAP1, MEI1,
CNOT10, BNIP1, CACNG4, SRSF9, ZNF774, ANXA7, ZNF346, NANS, TYMS, PARL, LAD1, MT3, PEAK3, PGLYRP4, PABIR3, TCTN1, UQCR11, ROPN1L, KLHL8, WDHD1, PURB, DTNA, ATXN10, MUS81, FAM78B,
MYEOV, NFIL3, MED31, DUSP14, IGLV3-16, PTDSS2, IFT74, TUBG1, CEND1, PIP4K2B, GDF5, CYRIA, NAT10, ARPC4-TTLL3, PTF1A, PPP1R1C, MYLIP, EIF2S2, ZMYND19, SMIM10L2B, FAM86C1P, SAMTOR, ABHD15, ANKHD1-EIF4EBP3, ZBTB40,
PLPP5, C3orf18, ZNF580, ARFGEF3, CHAF1A, SRP14, GTF2H2C, MTRR, FHIP2A, MTERF1, DBI, APEH, PCMTD2, BET1, PLBD1, NDST3, EIF3J, RALGAPA1, FBXO6, TRUB1, SZRD1, EIF2B2, CPQ, FAM171B, YY1AP1,
RRBP1, IFIT1, CLCC1, SUV39H2, AKAP13, KCTD9, SNAPC4, GTF2I, BYSL, SOWAHD, USP33, MTIF2, ZC3H12C, CD9, BLVRB, RTN4, NGFR, KLF8, BAIAP2L1, SELENOK, MAPK1, KIF18B, NACC1, CDK2AP2, PGRMC2,
LITAF, BCAT2, TMEM25, MGAT2, KRT19, PPAN, ACTR6, SLC66A1, ADAMTSL3, GTF2A1, TMEM260, CDK12, ITGAV, SUDS3, C17orf67, MED15, UNC5B, GPBP1, VWA5B2, TMC7, CAPNS1, RFFL, OBSCN, TUBG2, NBPF15,
LRRCC1, MPZL1, CIP2A, PHF20, SMIM10, RAB9A, GNPAT, GPRC5A, MTCP1, VWA8, WDR7, CDK17, HSPA1A, NEDD4L, NOL11, NSG1, CNDP1, EMC4, KCNIP4, UNC80, CTNND2, CROCC, TP53I13, PSMA3, MTREX,
TUBA4A, RPH3AL, SSBP2, RIPOR2, SYN2, ABTB2, SYT5, TUSC2, SSH1, SLAMF8, MAP6D1, SMYD4, YBX1, STOM, PEX16, GPSM2, TMEM38A, NIBAN3, RFX1, PITX3, KLHDC1, SUSD1, BMP4, KTN1, KCTD19,
ACY1, DHX8, RAMAC, AMOT, WAS, NDUFAF3, UHMK1, ZNF180, DSTYK, GAS2L3, SYBU, FAM220A, RIMKLA, SCD, TRAV10, NID2, IRS2, SLC45A3, FBXO22, PSAT1, ZNF41, ACSL1, D2HGDH, MICALL1, PDGFRA,
ANKRD9, TTLL5, PGAP1, SERGEF, ZNF530, ZNF30, TOMM40, SLC25A46, KRTDAP, CFAP36, DEUP1, CHRNB1, ZNF280A, PPP2R3C, PDCD2L, TSPAN6, TSEN34, SCN2A, SLC38A1, NFE2L2, TRIM32, DDX60, TMED2, TOP2A, SHQ1,
SEC16B, STX17, AFAP1L1, TNK2, KDM2A, ACTN4, ZC3HC1, RPL17, MRI1, NAALADL2, ATL2, IKBKE, UGGT2, ABI2, EFNA2, ABL1, SPEF1, SYTL4, TRIM24, ZNF442, TIGD1, SEPTIN6, CACTIN, PRMT1, METTL21A,
SHISA5, WNT10B, AFF4, FAM149B1, DUS3L, KPNA1, AGGF1, CLIC6, SNTA1, SERTAD2, ZNF32, CMTM8, MGAT3, CLN3, CHRNB4, PHF6, CLIP3, NDC1, PAXBP1, RNASE11, CCZ1B, KCNJ4, SPRYD4, CALCA, DDX31,
NTHL1, METTL2A, SYT12, PPP1R13B, BMPR2, ARHGEF28, HMG20A, AMMECR1L, TUBA3D, GIPC2, STBD1, CTSA, FGGY, IL20, PGBD5, CASP9, KMT2E, KCNG2, CEP95, PARM1, KCNQ2, TSGA10, SPATA17, LTBR, MTX3,
TRIM45, VKORC1, FOXH1, DFFB, RPL22, AIFM2, RNF114, EHD1, SNUPN, TBC1D8, AHCYL1, MFSD2A, WDR81, INTS7, METTL13, DHX57, IGLV3-21, STOML2, HARS2, ATOSB, RALGPS2, CASC3, PTAR1, CREB3, NMD3,
RPL10L, BRAT1, CLDN5, ATG4C, OSBPL9, HLA-DMB, PALB2, TOMM34, ATG14, ZC3H10, NF1, DENND4B, MRPL52, CIMIP6, C10orf53, DENND1B, NDFIP1, FAM135B, RAD9A, OR7E24, BHLHA9, TP53I11, TSLP, TMCC3, C5,
PMP22, PITHD1, CCDC85A, IGLV2-23, CDC45, IPMK, GNAO1, GPSM1, UNC5A, CACNB2, AIG1, PROSER2, MXI1, FIP1L1, CCBE1, GSE1, PIF1, DTX3L, FAM181B, MCCC1, CFAP43, SYCE1, SH3PXD2B, MPPE1, CASD1,
POLD4, CHD1, RAD51B, FN3K, FGF19, CLTB, LRP1, CFAP298-TCP10L, SEMA6C, COCH, DAZL, EZH2, AKAP8L, KHSRP, CEP250, SEC13, GSK3A, POLR3H, EFR3A, INTS3, HEPACAM2, MATR3, IL6R, MYEF2, CYTH3,
DCTN5, MRPL9, KCNN1, NDUFB3, MIB2, MTNR1B, MPV17L, EEF1B2, PRRT2, ESD, SNTB2, PLA2G7, NDUFA6, CHTF18, DBF4B, LRRC36, FSIP1, LRP2, LRRC25, DEDD2, GASK1B, ZCCHC17, ALG9, ACP1, NIPSNAP2,
MYO1B, SYS1, PFDN5, TNFSF9, DOCK5, ESRP1, MLXIPL, FYCO1, ZKSCAN3, JAGN1, MCUR1, SCNM1, ZNF775, PANK1, RELL1, DBN1, CDC42EP4, IGHV1OR21-1, NANOS2, ZDHHC21, PARD6B, HCFC1R1, PRPSAP2, ABRAXAS1, MTRFR,
MAPK6, SLC25A53, SLC25A35, RPAIN, CGRRF1, ANTXRL, PRR5, LRRC47, FIG4, DLST, S100A1, IK, SLC66A2, IER2, RAD21L1, TXNIP, RSBN1L, ARAP2, AKIRIN1, SH3KBP1, TMEM186, DNAJC11, MESP1, ZNF615, CIZ1,
MEGF6, ZNF169, HOXC10, WDR89, SRD5A1, GSTM1, STON2, GLS2, UNC79, COBL, BRF1, ACTR5, CYREN, SNCAIP, LRPPRC, BIRC5, CUL1, MED9, MTUS1, ANGPTL2, CFAP298, FMC1, NUP188, TBC1D30, ATP5MG,
WNT2, EIF3A, SNX31, ERG, LXN, BLMH, PRKD3, CGB1, CD247, STX3, PREP, PFKL, CCDC66, SLC4A8, MTMR7, UNC50, HEBP1, USP39, C11orf91, POLR3B, DLL4, TMEM126A, B3GALT6, RELN, NRM,
KPNB1, IP6K1, RBM4B, NHLRC1, UST, ARL8B, POFUT4, TVP23B, CYB5R5, RSU1, IL10RB, CYP2F1, CYLD, MNMIP1, CAPZA1, MAPDA, QNG1, RNF149, PPIH, EAF1, TIMP1, DRC3, PAQR5, RAB4B, TRPC4,
POLR2J, PUSL1, MAST4, SAYSD1, TMEM14B, CHN2, STEAP3, NTN1, TGFB1, CDR2, GIPR, PRKG1, HOATZ, ASCL2, PKD1L2, COPRS, MARCKS, RTTN, RGCC, UBAC1, PACSIN3, KLC3, CCDC6, ALDH3B1, PPIF,
INVS, CDC42SE1, METTL15, SLC4A3, INO80B-WBP1, DIAPH1, SYCN, HS1BP3, CDK11A, MIDEAS, TMEM169, CCNF, ANAPC1, SDAD1, ZNF71, MFSD1, CDCA7, BTK, MS4A15, TSNAX, CSTF1, RALGAPB, ENTREP3, FLOT2, SOX18,
RNF144B, EFL1, RBM10, DHRS3, SCN4B, POMT2, TINCR, CTSO, ABHD14B, ZDHHC11, LYST, AARSD1, GFRA4, DIABLO, CCKBR, NOCT, RPL23A, PANK4, ARHGEF19, HACL1, KCNH4, ESRRG, PDGFB, KCNS2, PKNOX1,
IGLV4-3, ABITRAM, NRN1L, NRBF2, CT62, EIF1B, ZNF599, LHX3, TAF1D, GPR180, KLHL9, MAU2, RIMS4, CEP126, PSMC5, DDX59, EXOSC2, WLS, BARHL1, FTH1, ITPR3, CLCNKB, VPS37C, LCP1, CFL1,
ZNF512B, DAB2IP, SLC39A13, MPDZ, CD276, CPS1, ZBTB22, POLR1F, TMX2, YTHDC2, RASSF5, GPAT4, PGK1, ZC2HC1A, SEC23IP, PAX2, NEK8, RPLP2, ZNF263, PGD, TAFA3, GRIK3, SKIDA1, HOMER1, COQ8A,
POLR1G, SOWAHA, FLVCR1, GTF2IRD2, CFLAR, CFAP418, FKBP2, CASP2, PRNT, ZNF423, CNOT3, DUS1L, DLX2, BCOR, PKIA, PRR16, TRAM2, HNRNPA3, CFAP210, LDB1, AK4, PRKAB2, NHERF2, LIMA1, SLC25A38,
SECISBP2, CCT4, IPO9, RPL19, POLE4, ST3GAL3, MRO, SLC10A4, PIGQ, ZNF593, ST6GALNAC3, PCDHGA4, TMEM267, AK9, HTR7, TMEM53, PTBP2, UTP23, ZDHHC5, RALB, GOLGA8B, SP7, UQCRQ, IGFBP4, OTUD7A,
ATP6AP1, IGHV1-3, HS3ST3A1, TPH2, KIFC1, RNF212, USH1G, KCNJ5-AS1, LRRN1, TSEN15, SHARPIN, CDS1, MTTP, UBC, DNAJB2, ACAD11, BIN1, COPS9, CCP110, P2RX4, TRAF4, DNASE1L1, KNL1, EML6, PSME3,
GNL3, NSMF, NPW, GALNT13, NGF, C2CD4A, PITPNM1, MSH3, CDNF, RAB14, TUB, NECAP2, POGLUT3, ADRA2A, ATM, BOLA1, EPHB1, GCNT1, GNAI3, ATAD2B, RSAD1, PER2, TSPYL2, IL17RC, ELF1,
ASPH, FOCAD, ZNF20, NBEAL2, APBB3, ANKRD23, MAPK12, MPI, TSEN54, HOXB9, TRDV3, EIF2AK4, FAM89B, GDAP1, STK38, NR2F1, DIO1, PTDSS1, FITM2, ECPAS, KCTD10, ZFYVE9, ZNF510, ING3, TOR1AIP1,
TSHR, CAMTA1, CYP7B1, CHRNA4, ACAN, SYS1-DBNDD2, RFX2, AGBL3, PABIR2, PC, PSD2, CSK, IGLV2-33, ZNF639, TGFBR3, TXLNA, NPY5R, APC2, IGFBP6, CD164, NISCH, H2BC11, PDCD6, PDIA5, SLC17A9,
TBC1D25, CEP44, GIN1, TMEM150A, CAMKV, PTS, KCNIP3, CFAP206, ERMARD, PINX1, NEK9, POLE, IDH3G, AVEN, SMIM7, CARMIL2, TEP1, ZNF316, CA12, RAPGEF1, SAMD4B, APOC3, CHD2, PSMG3, GALM,
FOXL2NB, SLC47A2, DYNC2I1, CHMP7, DPH5, NTF4, FNTA, GZMM, LYRM1, CEBPZ, PIN1, PXMP2, MIDN, BTD, NOSIP, CDKN2A, TMEM275, PSG11, SAXO2, DPH6, ING2, EPHA5, WDR33, DESI2, UBOX5,
JAG2, CRLF3, HTR1E, IFITM10, KIF26B, TMEM60, LETMD1, FAM185A, RDH5, EVA1C, TRMU, SYCE2, DYRK3, YARS1, ORAI3, PAK4, DDX41, THRB, INTS10, UTS2B, LDAF1, CNIH4, WWC1, MRPL37, ACAD9,
S1PR5, XK, TOR1A, ABHD18, SSH2, DEK, ADAMTSL2, NR1H2, YAF2, FMO5, RAD9B, KANSL2, CXXC1, RGS19, ADAP1, CNTN2, FCHO2, WDR5, ZNF607, PABPN1, WSCD2, PDCD6IP, PGM3, RNF44, ZMYND11,
LMBR1, KCNF1, LRRC74B, GPR85, JAK2, PLIN5, TMEM229A, ABHD1, DDX18, DAD1, PRKCA, CCDC77, CALR3, ATIC, GRIA2, RGS7, NGB, TMEM72, FRMPD1, MDP1, MTO1, ACBD7, PRIMA1, CAPN15, COMMD4,
OLIG1, MSMO1, NUDT16, INSR, H2BC9, TMEM33, NXPH2, SLC38A11, GATAD1, TMEM51, PITPNM3, TRAV25, PRSS23, DIXDC1, SLC2A6, RAVER2, LYPD6, PSMD8, SNX15, ZDHHC12, EFNA5, IER3IP1, TATDN1, SNTG2, RASA3,
ATXN7, CEP85, MRPS24, KAT6A, LRRC15, NFIX, FBXO36, ZNF48, DIPK1A, SDE2, RNF168, GRPEL2, ANKAR, KCNE3, NDUFV2, GUCY1A1, NGLY1, MRPL24, ELFN2, BCL2L12, NFKBIA, PLEKHG4, RNF170, DGLUCY, GYG1,
LRP5, IGDCC4, RNF141, KHDRBS3, ISYNA1, PABIR1, KLHL29, NUP205, ASB13, IL6ST, RASGEF1A, NLK, TMEM9, ACAP2, MAPKBP1, TNNC2, PLPP1, FZD4, FAM120A, SLC35F5, S100A10, RUNDC1, ARHGEF10L, SMAD3, DHRS1,
CSNK1G3, NHSL1, MCM3AP, TNFSF13B, ZNF490, NDUFAF1, ANKRD20A8P, CCDC24, DCUN1D5, NUP214, RPL3L, BLTP3B, ELF2, LRRC45, RASAL2, BAALC, HEG1, KIF21A, TMEM40, TDRP, PKN3, SLC6A8, ANKRD31, NDUFV1, PHACTR2,
ADCY5, SLC12A8, DICER1, IL1RAPL2, MAB21L2, HOXC8, CRB3, ARHGEF40, HOXA13, PLA2G6, TFE3, ARHGEF25, STX6, IFRD2, PDP1, EXOC3, TNNI3K, PPP4R3A, QPCTL, MNS1, CDK10, DNAJC4, CNOT4, ZNF345, PHKG2,
UMAD1, SEC63, FREM2, WWC3, WDR97, SURF1, IFFO1, RAD21, DRAM1, APAF1, NKX2-1, WARS2, ADK, BECN1, MCTP1, CBR4, HOXA4, TMBIM4, SMIM8, KLHL18, DTX4, ZNF358, JAG1, CPNE1, ADISSP,
RBFOX2, RCCD1, PDE8A, DOK3, LHFPL3, IL17RA, ATE1, FLT4, SKP1, ABCB10, PRR23C, AGAP3, TBC1D23, IPO8, SLC38A7, IPO4, CARD11, TINF2, PRR3, CKAP2L, WIPF3, ANKRD6, SETD1B, THTPA, PRR14L,
CHSY3, STAG1, STRIP2, FEZ1, PMS2, KIF9, CLASRP, PTK6, NUDT2, DDX1, TMC1, ADCK1, BRME1, POGLUT2, MOB3A, TRGV4, DAP, H2AC25, BSG, DAB1, TSPAN3, ZNF846, TLN2, KDM4A, ZNF318,
FAM107B, VPS13B, CACNG8, RGS7BP, HMSD, HNRNPH1, MPP3, EHMT2, TPMT, RPGRIP1, SUSD4, XKR4, CITED2, TSLIG3B, FAT4, NWD2, SRP72, ADCY7, SLC66A3, PGAP2, BACH1, INCA1, NIPBL, DHRS4L2, SFXN1,
CHRNA7, APOL4, ZNF326, WNT7A, HNRNPAB, OLFML3, PJA1, GFPT2, UNG, ITPR1, CSNK1G2, ZNF438, TSPAN11, XPOT, LSM2, CD151, PRKAR2A, SH2D7, NRDE2, SPSB2, ADGRF3, SHISA4, SHLD2, NEURL4, TAF1C,
TP53BP1, S1PR1, TTC8, SETD2, NR1H4, PIEZO1, CDC37, GRB2, SERHL2, HEMK1, NEK5, TMEM59L, LIMCH1, CEP350, IQCE, PSMD2, SOX13, ABLIM3, TRAV18, THAP3, ALKAL2, DPF2, CTDP1, UTP25, TNRC18,
NLGN1, MED23, TBC1D9B, PTGES3, TSPAN13, NSL1, KCNA4, METTL17, THAP12, TP53TG5, NUCB1, ZNF821, GUK1, ERAL1, SH3YL1, PPM1N, UBE2V2, ATXN7L3, MCRIP1, SUPT3H, CCDC86, MEGF9, MPO, EMID1, SH3BGRL3,
CMPK2, HLA-DPA1, SELENOT, ZHX1-C8orf76, ZC3HAV1L, EEA1, ABCD2, HEXD, OSR1, RBM33, PRSS22, MYORG, SLC16A5, MTA3, CDC42BPA, ANAPC2, SLC14A2, PTGIS, STAMBP, SGPP1, NUBP2, CBFA2T2, KIRREL3, ESYT2, TELO2,
CS, DIP2A, FBXL19, H2AC7, FADD, COPS5, FOXJ1, CFAP45, PPCS, FARS2, FXR1, TOMM7, CREBBP, ZNF578, TP73, GABBR2, AP2B1, RPN1, MOXD1, SLC36A3, METTL14, ANKRD46, PPA2, CXADR, ARMC2,
RNF175, PRKACB, WASF2, DGKD, PTPMT1, GNB1, AASDH, MZT1, RAD51D, ZNF816, TDRKH, TENT5B, ABHD13, KCTD14, TMCC1, GRIN3B, SYNJ1, NUS1, POLH, IGFBPL1, SFPQ, AMACR, REL, DYNC1LI2, L3MBTL3,
WNK1, INO80E, SGK3, TMUB2, SPPL2A, NTRK1, CSPG5, RPL6, IKZF5, ALKBH5, BCL9, SETMAR, PDCL2, ARCN1, VSIG10L, GJC3, LRIG1, ATF7IP, MGRN1, GSN, C6orf136, ACBD6, NAA25, HDAC6, NFE2,
SLC25A13, MND1, MGME1, PDIA6, SLC30A3, ERO1B, MEX3C, C20orf203, UBXN7, SMAD1, MAP3K8, PLK2, ETFA, BZW1, RAB1B, LETM1, GPHN, GTF2H3, RPRD1B, SNX32, QTGAL, TMEM214, MAJIN, NIFK, USP2,
TLCD2, SOCS6, SPAG5, PRXL2B, SCGB2B2, ZDHHC1, ZNF514, TSHZ1, OGFOD3, PACSIN1, PIGK, SKA2, PARVB, BLOC1S6, SRPK1, FAAP24, RORA, UBA2, PSMC6, TCP1, CX3CR1, RRP12, RPS6KB1, ACAT2, TRMT2A,
RBM11, ATP13A4, NEFM, IPO11, ZCRB1, SPACA6, ZFP57, RNF2, TCAF1, CASP8, CERKL, FAM3A, DHCR24, FOXO6, IFIH1, NSMCE3, MBOAT1, SRGAP2, NELFB, FBLN2, NME2, PRSS57, SNX7, GMIP, ANXA8L1,
C11orf96, GALNT1, ZNF789, MVD, GAREM1, PTCH2, MCRIP2, UBXN1, GNG13, CNP, SFTPC, GCLC, ZNF324B, ABHD17A, PPM1H, TNRC6C, SLC12A9, TAP2, MIF, YAP1, GFI1B, PRKCI, PHGDH, TRGV2, BMI1,
PSME4, CLASP2, RPL26, BMP2, PAM16, CILK1, TPD52, ANP32B, PAX5, LTBP4, UBA5, SNX1, COLEC11, ACYP2, PAQR9, MNX1, RBM24, SLC25A14, RGMB, GTF2H5, GNAI1, ZNF439, LTB4R, SLC26A10P, RAB6D,
AP3B2, ARAP1, DHX29, MED20, ZNF793, STPG2, UBE2Q1, TMEM132E, WNT9A, GCKR, SNAPC5, SATL1, LSM14B, P4HB, RPL27A, ZC3H6, RASSF8, ZC3H18, FZD6, CHPT1, PPP2R2A, RPP21, POLR2I, NTN3, TMEM171,
GHDC, PYROXD2, NMNAT3, ZBTB32, LRP12, FHIP2B, VPS26C, EPOR, GAMT, PTPN7, SYVN1, ZNF568, C2CD3, SLC12A4, CNOT2, COQ7, FRMD5, BTBD6, B3GNT4, HMGN4, RDH14, TIMCC, GSTK1, SLC35A3, GLT8D1,
BIVM, MBD1, POLR1B, MCCC2, PTGER1, EPHB3, EML4, WASHC2A, SYT10, GON7, OLFM1, EIF5, CILP, STK11, PSTK, TSEN2, BICD2, ANKRD60, OSBPL6, TMEM165, VPS37D, CEP43, ADI1, HS6ST3, SLC25A26,
FAM91A1, SLC6A7, GNG12, ANKFY1, FBXL4, COL21A1, GUF1, CAP1, EPB41L4B, ADNP2, GALNT8, SIAH1, DUS4L, MRPL17, NUDT4B, NDNF, EMC9, PRPF40A, MAFK, KCNA1, OSTM1, KLF6, TUBGCP2, MMD, SLC16A1,
TOMM6, ZNF518A, SIRT6, DENND6A, FBXW2, CMPK1, WASHC3, DTWD1, WASF1, IL1RAP, DPY19L4, P2RX5, GRIP1, KMT2D, ADAMTS19, ZNF592, SIPA1L3, PRRC1, RPS27L, ATP5PO, GLB1, DECR1, GPN3, BCAP31, FXYD3,
ADPRH, SCP2, PAGE4, AAAS, PLD2, CCDC93, DDR1, INPP5F, APEX2, TFAP2C, GRAMD2B, SPTLC3, RPL39L, FBXO9, CALCB, RHOG, YWHAB, STAT1, PIGS, GALK1, QSOX1, ZBTB1, ZNF213, GPR107, USP28,
SLC30A10, TRAIP, FOXN3, CAD, ADGRL1, KIFBP, AOPEP, FOXK2, TGM2, GPN1, CD83, PVRIG, SYP, ATP6AP1L, DGAT1, ZNF25, SVBP, ALG1L2, B4GAT1, MAGEB10, CBX7, EIF6, HSP90B1, ST6GALNAC4, ZNF28,
PFKFB2, TMEM120A, TCF15, DCLRE1C, SLC25A29, RALBP1, FUCA2, PASD1, OAZ3, SENP3, KLHDC3, PPIL4, CEP78, ZNF385B, RERE, PM20D2, SIRT2, AGMO, GPR153, HYI, ZFP36L1, NCKAP1, PDE2A, CYP1A1, FGFBP2,
OSER1, HOMEZ, EHD4, HEATR5A, NKAIN2, PPARGC1B, YWHAQ, NFRKB, ZNF417, TMEM204, TOP1MT, DCAF5, USP9X, PLSCR2, PI4KA, ZEB1, EPAS1, ARMC5, CRTC1, GADL1, OVOL1, ALG6, RHBDF2, ACADM, IVNS1ABP,
IQGAP1, PICALM, FKBP3, FGFR1, SRFBP1, NPEPL1, MLH1, FBXL6, USP10, PTCD2, GMNN, CELF1, STKLD1, WNT7B, NFYC, OAS3, ADD2, SMG8, ALDH18A1, VENTX, FAM20B, SRSF4, TMEM134, MAGEB2, ALAD,
YTHDF1, DDAH1, MED24, HOXD11, COL13A1, RBM44, MYOF, NKRF, DNA2, TRPC3, EPB41L5, MADCAM1, MYH11, HSF4, INSM2, DELE1, SOS2, IGSF9, IER5, CTDSPL, ZNF768, PCNX2, FBXO34, EXD1, CPAMD8,
TAF12, LRRC46, CSNK2A2, EXOC5, GALNT17, SIRAL1, INTS2, CWH43, YY1, MRPS16, GON4L, LGR4, CLK1, PPP1R3B, ICAM3, ALDOC, SOX11, ZC3H11D, VSTM5, DR1, IRF2, ZNF136, RPS19BP1, PRSS12, FASN,
KIF6, HDLBP, CNOT11, MITD1, IL4R, AKIP1, SERINC2, MATN1, MYO1A, CAMLG, UBE2K, ARHGAP11B, RNF207, BOLA3, GTF2F1, NCOA1, CCNO, FKBP4, UBE2J1, FAM227B, CRACR2A, BMP8A, P4HA3, TNS2, RHBDL3,
RRP8, PARP12, CNTD1, BHMT, GREB1L, HPCAL4, PRC1, ABCF3, TMEM132D, ZNF646, DIRAS1, UQCC2, KCP, CDC25A, SH3BP2, PPP5D1P, ATP6V1C1, CCL8, JAKMIP1, FUBP1, RFC1, PGF, TOR4A, TBC1D1, RXRA,
SERF2, JKAMP, WDPCP, LHX2, ERI1, ARFGEF2, ARID1A, FAM135A, VWA1, FBXO46, TMEM45A, KPNA5, TMEM105, SF3B5, NUDT22, PCDHB2, CKLF-CMTM1, KCNB1, TMA7, VGLL4, PANX1, PTGR2, TRERF1, TTC4, SRR,
CDH1, CAMK2B, ALDH3B2, RCE1, CIPC, SPIRE1, SART3, SLC39A1, SPTAN1, HSDL1, C5orf15, SGF29, NICN1, PLOD1, DCAF17, UBE2O, HIF1AN, DUSP28, OPN3, SETD5, TIGD6, CHGB, UBALD2, PIDD1, COG8,
LCA5L, SNRNP35, CAPN2, MAP2K5, CYB5R1, EXOSC8, KCTD6, MED26, MYG1, MB, DNAJC5, HOXD3, DUSP12, CDKN1B, TTC23L, ATP23, MRFAP1, LDLRAD4, COPS6, PRNP, ELK3, NUP50, EDEM3, LIAT1, SEC16A,
CPE, LRRK1, ARFGAP3, CTDSP1, ZHX1, GFER, AHCTF1, RNF13, GULP1, EPHB6, MAP4, XIAP, COQ6, SCFD1, RAB39A, ARRDC3, PPP1R42, MFAP3, ZCCHC7, TRIM3, DOLPP1, GPR161, MTSS2, TMEM185B, C2orf42,
HDAC4, STAT3, TRAV13-2, COMMD8, FCHSD2, HM13, MPHOSPH10, GRM3, LAMA1, PSMC3, MEF2B, AGTRAP, STYK1, ADCY6, MCTP2, ZNF518B, ADGRB3, ETV6, PAFAH1B2, TEX264, PARS2, VSIG8, DOCK9, IGLV1-51, CALM1,
ILF2, TALDO1, TGIF1, EOMES, PCDHA4, NSUN5, CCNL1, PRPF4, NFKBIE, TLK1, CIAO2A, BEND6, SETD4, CARNMT1, TMEM132B, ATG4A, TSSK3, ST20, STEAP4, MISO1, GPR27, CMTM3, ZNF341, ZNF239, PAFAH1B3,
POLR3D, ZMYM6, LRP5L, SACM1L, FBLN1, IGLV11-55, TSPAN33, ZNF276, WFIKKN1, IQCN, PYGB, BUD23, CFAP221, TRNT1, SAE1, HRK, HIVEP1, SLC25A10, RTL10, CCDC185, ADAMTS17, WDR43, SCYL2, USF2, RPL36AL,
HACD2, CPNE2, CIMIP5, TMEM222, TGOLN2, LPAR2, TNFRSF1B, ARHGAP22, MEIOSIN, MAPK9, FZD10, BBC3, ALDH3A1, CARD8, WNT11, NDUFB9, SMDT1, RPS7, CFAP52, ECHS1, TEKTIP1, THRA, SGSM3, ASXL2, HTATIP2,
LYN, FZD9, UNC119, DAPK2, RTEL1-TNFRSF6B, EFNA3, PPM1L, TTYH2, STK24, NR2C1, DST, DNM2, PDAP1, MAFA, LRCH1, TPSG1, MNT, ARPC4, SLC67A1, ZNF221, POLR1H, TRMT112, RPL10A, ZSWIM9, ACAP1,
MAOA, ATP5PF, SUGCT, NPB, SCYL3, ZMYM3, LACC1, KDM3A, TSFM, UBTD1, VPS13D, ST7, CSNK1E, MTIF3, TTBK2, RIOX2, APH1A, MMP10, TXNDC16, FSCN2, UGT8, SCAF11, GPER1, SLC2A2, TONSL,
RAET1E, FAM43A, ATP10D, TMEM106A, SPNS2, PIP4K2A, RAD50, POP5, ZNF500, MICAL2, PCGF5, SRPRB, SEC11C, LAMTOR1, TMEM230, STX1B, PWWP2A, KLHL21, DEFB135, WDR87, TENM3, ODF2L, MTDH, SRGAP3, LINS1,
RABL2B, ACE, MKI67, SREK1, TSPYL5, CEMP1, PITX2, CDCA8, PASK, SOHLH2, LHX1, SPNS1, ENTPD7, ARMH3, LAMA4, TSPAN2, TMEM43, FGD1, SORBS3, GSTP1, RGS10, ADO, CD72, EDN2, INPP5B,
C18orf21, TMEM240, WDR26, FBXL15, NAPRT, RTN4R, SPTBN4, ITGB3, RETREG1, RAB2A, FKRP, AP5B1, ANXA5, SKIC8, CD82, GALNT3, FOXI2, RFPL3S, MYMK, SLC38A8, WDR59, SH3TC1, DCTN4, SNX33, CAPZB,
TBC1D24, TRMT61B, DIO3, SNX21, SLC9A2, POLR2E, PLPBP, NEUROG2, ARHGAP4, ANKRD29, ZNF572, DRD3, KAT2A, SAMM50, AP1G1, SEC24C, REEP1, ENO2, BCKDK, TAOK1, DPY19L3, CACNB4, CRKL, ABHD10, SUPT5H,
KCNG1, DZANK1, ABCC9, STXBP5, BTBD19, DNM1L, CEMIP2, C19orf73, SMIM14, LRMDA, TNFSF12, NFU1, SNRPF, ELOVL1, AGA, COL14A1, ZNF616, CHFR, UBE2H, CIMAP2, TFCP2L1, HYKK, MARVELD2, RCVRN, ALKBH4,
TMEM248, NRP1, CATSPERZ, SPX, MECP2, NKX6-2, ENTPD8, NOL10, ARSJ, RRP9, ANXA4, C8orf82, DEPTOR, SLC4A11, DPP8, SEH1L, PLK5, N4BP2L2, CYB5R4, MARVELD1, TRIM62, OPRD1, TSACC, METAP1D, ZNF354A,
TSLIG3A, HPS3, STIMATE, MOSPD3, FLNB, PHF1, C16orf46, MZT2A, GHRHR, SDCCAG8, HOXC6, YBEY, ALYREF, KIF13B, CLASP1, AKT2, OSBPL7, ASB8, CREG2, HSPBAP1, IKBKB, TRAF7, HOXB5, CCDC63, LRRC34,
ISCA1, ZAR1L, SGO2, TRAV13-1, E4F1, ZNF564, CNBP, DUSP8, ZNF692, GTF3C5, TTC9B, OXSR1, AMN, SLC23A3, NIBAN2, ZNF142, TRMT13, TCF7L1, NDRG1, TMEM74B, BAX, NUP85, ZNF782, SENP6, MPRIP,
PIGM, KICS2, PINK1, GPR146, SCNN1G, CCNQ, BANP, GRIN3A, FOXB2, PNKP, LBX2, HFM1, KIT, FNDC11, HES2, MDM2, CEP170, BIRC6, ITGA1, JARID2, CPNE7, ZNF574, ARID4B, MED7, PODXL,
LENEP, U2AF1, GALNT10, PPP2R3B, MEAK7, CDK19, CIART, PAQR4, SP4, DUSP15, TRMT10A, TMPRSS3, WNK4, CCDC38, EHD3, IKZF3, KDELR1, MRPL18, TEX56P, DHX15, CALHM5, MAML2, TAF4, ARHGEF12, PDZD2,
HOMER2, KCNJ6, WSB2, SPAG1, PDF, CCDC117, IGLV3-10, PRKCH, ATP1A1, ZC3H11A, CYB561A3, ARPC5, NCAPD2, GCN1, BFSP1, ASB6, PSMB10, HEXIM2, DCAF4, CRACD, R3HCC1L, BAZ2B, SLCO6A1, FAM117B, TGFBRAP1,
SNAP23, BEX3, GLIPR1L1, RINL, MAGI1, EGR1, CA11, ABCB8, ZNF610, NEK7, UCK2, NPRL2, ID2, MLXIP, SCAMP2, GGCX, TBL1X, CBX8, RBFOX1, CCDC42, ZNF254, ZDHHC2, SLC17A3, TIE1, SMARCA2,
PPIL3, FYN, FBXL12, CHIC2, ZNF367, MPV17, CAND2, CUEDC1, OSR2, BORCS7-ASMT, GALNS, RECK, EFCAB5, AGL, ZNF133, EMX2, SMYD2, FPGS, F13A1, SERPINA3, POLR2J3, MS4A13, UBE2G1, GMPR2, PRR29,
ICAM1, ULBP3, TNFRSF10A, RHCE, MANEA, TXN, MTFP1, ACP7, KIF21B, DERA, KATNAL1, TWF1, TSPAN17, DOK1, ARMC7, LASP1, PLEKHA1, KIF5B, KCNK6, SRRM3, IBTK, EPHB4, TRAK1, THYN1, PRKAB1,
RUSC2, ECE1, GTF2B, PPRC1, ASPHD1, GABRQ, TNS3, AGO3, SH3GLB2, CD6, EXOSC1, DGKQ, ZNF280C, OR13G1, KNDC1, PDCD5, BTG4, CACNB3, NDUFAF4, ATAT1, FAM219A, WDR4, SERAC1, ACVR2B, ADRA1D,
PGRMC1, TIPE1, TIMM13, ADGRG1, PTPRN, STOML1, ZNF250, POLR1D, PICK1, SBK1, PDP2, NPR3, MAN2B2, CCN1, ECSIT, MYH14, IFITM5, FEM1A, WWP2, TOLLIP, SYDE2, CNIH1, LSM4, NPHS2, TLX3,
BORCS8, LY6E, PRR7, EIF4ENIF1, TBC1D14, MAP3K14, ACLY, CCER2, TRMT10B, SLC25A4, OXNAD1, SERBP1, SF3B1, DHX58, KCNH3, RNF214, ABCC3, CNTNAP1, FOXN4, GNB4, CNOT8, SP8, RAB29, FAM76A, TNK1,
PTRH2, NTRK2, VPS25, LRRK2, MARCHF9, WEE1, MANSC1, CNTROB, ARGLU1, HNF1A, ABHD16A, RALYL, EFHD2, HCRTR1, ZNF507, ADAM29, SIRPB1, RAB1A, POP7, REXO1, PRMT3, SRCIN1, CCT7, INTS15, MAP3K5,
ANO1, LIFR, TMED4, G3BP1, CFAP73, TMC4, HAS3, DACT1, APPBP2, RHPN2, UQCC1, NRDC, USP37, ZBED8, PLXNA2, NCR2, DBT, CLPB, ACOT9, MRPL2, DLG4, ACTL6B, TSPAN31, KLF16, NCK2,
PJA2, IGF2BP2, C1QTNF4, AKAP1, FAM117A, UBE3B, RHPN1, CRISPLD1, TM6SF1, MYBL1, SLC35D4, NABP2, ADGRB1, RAB40C, LAP3, UBTD2, UNC93B1, MTHFD2L, RBM4, HERC1, RCC1, ZNF98, TAF6L, RSAD2, CCDC177,
DISC1, CCDC43, NKX2-2, DRAM2, VANGL2, SPIN2B, REG4, ELOA2, ALOX12B, RNF180, ISCA2, TVP23C, CHMP1A, GLMP, HJV, ANKRD13D, VSTM2L, ROBO2, CYP2U1, CSPP1, C12orf76, ZNF419, FAM228B, BAP1, ARPIN-AP3S2,
MC1R, ANKS1A, ARHGAP27, KIAA0319, ZIK1, SPMIP4, KCNAB3, CDC7, CCDC174, RUVBL2, E2F5, MRPL20, DOLK, MORN1, CRYGS, SORBS1, DIP2B, FUBP3, SMPDL3A, MTRES1, KLF11, CC2D1A, CALM2, HCN2, CLDN4,
IFIT5, GNA12, HARS1, RAG1, SDHAF1, SPTBN5, SRSF7, ABT1, BCKDHB, DCK, FBXO42, RILP, PMEPA1, PCSK4, C16orf95, PNPLA7, FNIP1, ZNF609, MBOAT2, BSPRY, GRB10, NTN4, CCDC62, TRGV3, ATF6B,
RPP25L, ENAH, MAZ, ALDH1A2, OLFM2, LRRC40, TNPO3, CAMK2A, CLSTN1, MMP24OS, TDRD6, KLF10, OAF, XKR7, H3C15, MN1, TENT4A, CDK7, TULP4, UBR2, NAA50, OSGIN1, TRPC4AP, CERS3, CFAP77,
CNOT6L, HADHA, ITGA5, LDLR, GCK, RIMS2, VDAC1, CES5A, AKT1S1, MPV17L2, MAP3K20, ISCU, RTN4RL1, HELLS, SYNCRIP, MORN4, GCAT, CCNE2, IGLV1-47, RBM25, ALDH16A1, LDHC, GPR37L1, LRRFIP2, NME9,
PRMT9, XXYLT1, INAFM2, IFFO2, ODAD1, CEACAM1, FAM32A, AP3S1, FRS3, ANAPC5, NCBP2, C22orf23, HNRNPUL2, UNC119B, CHUK, HMGXB3, KCTD21, NRF1, GATD3B, SPATA20, SPTB, KBTBD4, VMA12, GAL, ACOT7,
THOP1, NCAPH2, FAM178B, DUSP4, RSPO2, CSMD1, MRPS17, TNFRSF10B, SNX16, MYO16, MOB1A, NFYB, PSMB7, RAB24, CTNNB1, CCDC85B, FH, RAD17, DAND5, PARD6A, DNAI1, KRABD4, INO80C, NFKB1, ST6GAL1,
DUSP9, STN1, ZNF674, OTX1, RASAL1, NSG2, C3orf38, MKRN2OS, PIP5K1A, HMGCLL1, PCDHGB6, MKKS, MIX23, TBCA, RIC1, ASIC2, LIPA, CUL4A, FGF3, NFATC2, SELENOO, ERP29, CCDC14, GTF2E2, GGCT,
ATG7, KLK4, PUS7, EBP, HEY2, MSMP, ARPC3, GPANK1, RWDD1, EPHA10, CLBA1, HYCC2, ADRB1, LHCGR, CEPT1, FAM168B, ZNF491, TUFM, ANAPC4, BLTP1, C1QTNF2, MAP2K2, NPEPPS, LY75, TOX,
TSLIG2, PER3, NHS, CFAP90, CENPH, PLEKHA7, DNAJC22, HLF, ZSCAN12, PMFBP1, TMPPE, TMPRSS12, ZNF773, RPL37, NCBP3, MYO6, C6orf132, GNG3, SCX, APH1B, ADD1, TCL1A, MEX3A, OSTC, TMEM121,
IRAK1, SLC25A23, PFDN4, TMSB15B, SLC8B1, MT1G, MTX1, GCHFR, MAPK13, VPS4B, PAK6, AHI1, HIF3A, LZTS1, SDC3, M1AP, MATN2, AFG3L2, CDC42EP2, DNAJB12, ABCF2, SH2B3, VPS51, DEPDC1B, IGHV1-24,
NECAB2, ACAP3, TBX2, RNPEPL1, CDV3, SLC7A5, ITPRIPL1, CCNYL1, EP300, DBX2, SLC35F3, NCAPH, STK40, AIPL1, TNIK, SHISAL2A, ZNF195, PEX14, NCAM2, PDHA1, NR1I2, SLC22A5, SLC18A1, MAD1L1, ZNF146,
DBP, OFD1, COMMD9, PIGN, CNNM4, GATAD2A, CYP24A1, TTLL4, DBF4, PARG, CYP4V2, BRD4, TMX3, NUP37, TYW1B, PARP6, MXRA8, LHFPL4, ACHE, SEMA6A, DEF8, TBCK, CEP41, TAS1R1, REDIC1
